Therapeutic Target Database, clinical trial target

Drugs by highest clinical status
Phase 1: AMXT1501


Target: Polyamine transport (Poly trans)
